prg (piragua)
Drosophila melanogaster, TFLink, small- and large-scale evidence

Targets (186):
CG7536, goe, SCCRO3, RanGAP, RpL28, mRpL41, FucTB, cm, CG8360, CG7130, pre-mod(mdg4)-AD, RhoBTB, mTor, CG4098, msk, Taf2, Sans, CIA30, CG30051-RC, Sesn, Gcn5, Atg17, sloth2, ver, SrpRbeta,
larp, Sox14, isoQC, BcDNA:LD21794, CG4338, Zif, CG7029, CG8892, CG8353, Bap60, HPS1, CG42260-RA, RpLP0, Nsun5, pre-mod(mdg4)-AB, CG13919, PolD2, CCHa1-R, CG32022, RpL13A, CG2921, gce, ph-p, Arl4, jigr1,
Chro, CG4497, Pex11, pre-mod(mdg4)-C, CG42380, mRpL18, eEF1gamma, Xe7, didum-RC, scat, CG7183, NC2alpha, CG14352, jog-RB, Adck1, senju, CG7115, Trp1-RB, Usp12-46, Taz, Phs, Tmem18, RpL7, frc, rumi,
PlexB, Dph4, Reps, Ssl1, Oatp30B-RC, papi, PTPMT1, RpL27A, D19B, px-RC, CG14762, CG8079, HmgZ, CG12299, pre-mod(mdg4)-AE, Mppe, mRpL23, Gmd, pre-mod(mdg4)-E, pds5, PIG-M, Hrd3, CG7099, lolal, anne,
alphaCOP, Rtnl1-RD, ATPsynbeta, Ripalpha, CalpB, Ada3, CG3009, Cp190, CG3552, CG42381, gce-RA, Vha68-1, Hs2st, Son, amon, Kap-alpha3, Elp5, pico, RpL17, bves, GlcT, pre-mod(mdg4)-Y, CG12935, CG7668, pre-mod(mdg4)-X,
CG34126-RB, Oatp30B, Brf, Unr, CG7379, CG42775-RA, Pgm2a, eIF6, CG6511, CG1275, px, sp3, Rtnl1, pre-mod(mdg4)-V, CG8320, CG42260, PAN3, CG43293, pre-mod(mdg4)-U, CG32176, CG5558, CG34126, sds22, eIF1, CG7737,
Ciao1, Trp1, mus301, Ide, tsu, CG8389, NC2alpha-RA, Vha16-5, MYPT-75D, Ing5, Arp3, CG3437, CG8372, dnc, CG9399, pre-mod(mdg4)-W, eIF3c, CG11076, CG14762-RA, Spec2, Setx, DUBAI, blw, didum, unc-5,
l(2)gd1, nebu, dpa, CG9727, CG11857, TRAM, CG42379, gro, bbx, CG13933, Ufc1
